histone pre-mRNA DCP binding (GO:0071208)
Homo sapiens, miEAA, GO Annotations indirect mature

microRNAs (158):
hsa-miR-3714, hsa-miR-548e-5p, hsa-miR-3187-5p, hsa-miR-4743-5p, hsa-miR-190a-3p, hsa-miR-6817-3p, hsa-miR-16-5p, hsa-miR-7977, hsa-miR-4738-3p, hsa-miR-6715b-3p, hsa-miR-363-3p, hsa-miR-939-3p, hsa-miR-3689a-3p, hsa-miR-4722-5p, hsa-miR-3191-5p, hsa-miR-3913-5p, hsa-miR-450a-1-3p, hsa-miR-1304-3p, hsa-miR-1306-5p, hsa-miR-340-5p, hsa-miR-4703-5p, hsa-miR-326, hsa-miR-6774-5p, hsa-miR-4728-5p, hsa-miR-6893-3p,
hsa-miR-612, hsa-miR-8080, hsa-miR-4736, hsa-miR-6811-5p, hsa-miR-509-3-5p, hsa-miR-129-5p, hsa-miR-3680-3p, hsa-miR-3664-5p, hsa-miR-6077, hsa-miR-3124-3p, hsa-miR-6858-3p, hsa-miR-8055, hsa-miR-548aj-5p, hsa-miR-4782-5p, hsa-miR-4766-5p, hsa-miR-6780a-5p, hsa-miR-575, hsa-miR-744-3p, hsa-miR-508-5p, hsa-miR-490-3p, hsa-miR-3689b-3p, hsa-miR-4772-3p, hsa-miR-6720-5p, hsa-miR-6513-5p, hsa-miR-3942-5p,
hsa-miR-4423-5p, hsa-miR-4733-5p, hsa-miR-367-5p, hsa-miR-6856-5p, hsa-miR-4456, hsa-miR-3122, hsa-miR-4639-3p, hsa-miR-105-5p, hsa-miR-649, hsa-miR-5189-5p, hsa-miR-661, hsa-miR-6893-5p, hsa-miR-501-3p, hsa-miR-4676-5p, hsa-miR-548f-5p, hsa-miR-6779-5p, hsa-miR-940, hsa-miR-6849-3p, hsa-miR-654-5p, hsa-miR-766-3p, hsa-miR-4330, hsa-miR-193b-3p, hsa-miR-183-5p, hsa-miR-330-5p, hsa-miR-330-3p,
hsa-miR-4643, hsa-miR-6883-3p, hsa-miR-3155a, hsa-miR-30c-2-3p, hsa-miR-30b-3p, hsa-miR-410-3p, hsa-miR-6764-3p, hsa-miR-196a-3p, hsa-miR-6511b-5p, hsa-miR-4470, hsa-miR-3689c, hsa-miR-766-5p, hsa-miR-6824-3p, hsa-miR-4680-5p, hsa-miR-3155b, hsa-miR-6749-5p, hsa-miR-106a-3p, hsa-miR-7853-5p, hsa-miR-6794-3p, hsa-miR-5011-5p, hsa-miR-4524a-3p, hsa-miR-6839-5p, hsa-miR-509-5p, hsa-miR-149-3p, hsa-miR-3672,
hsa-miR-1267, hsa-miR-2861, hsa-miR-218-5p, hsa-let-7d-3p, hsa-miR-454-5p, hsa-miR-4284, hsa-miR-887-5p, hsa-miR-4502, hsa-miR-24-3p, hsa-miR-6721-5p, hsa-miR-6830-5p, hsa-miR-7106-5p, hsa-miR-507, hsa-miR-548x-5p, hsa-miR-362-3p, hsa-miR-6512-3p, hsa-miR-1-3p, hsa-miR-541-3p, hsa-miR-8064, hsa-miR-557, hsa-miR-30c-1-3p, hsa-miR-660-3p, hsa-miR-6785-5p, hsa-miR-329-3p, hsa-miR-3665,
hsa-miR-8485, hsa-miR-5706, hsa-miR-548g-5p, hsa-miR-6890-3p, hsa-miR-450b-5p, hsa-miR-500a-5p, hsa-miR-378j, hsa-miR-3165, hsa-miR-6799-5p, hsa-miR-6883-5p, hsa-miR-1197, hsa-miR-383-3p, hsa-miR-1205, hsa-miR-6808-5p, hsa-miR-142-5p, hsa-miR-1247-3p, hsa-miR-6758-5p, hsa-miR-1273h-5p, hsa-miR-26b-5p, hsa-miR-484, hsa-miR-1285-3p, hsa-miR-6860, hsa-miR-6788-5p, hsa-miR-502-3p, hsa-miR-5590-3p,
hsa-miR-4768-5p, hsa-miR-6501-5p, hsa-miR-1206, hsa-miR-6864-3p, hsa-miR-4418, hsa-miR-370-3p, hsa-miR-518c-5p, hsa-miR-124-3p
